Organism: Homo sapiens
Source: Harmonizome dataset PFOCR Pathway Figure Associations 2024
Set type: pathway
Association: protein-pathway associations extracted from figures in published literature
Measurement: association by literature curation

Genes (7):
ANGPT1 EGF EGFR ENG MTOR PTEN VEGFA

Gene list: PMC11201820__F1
Relevant pathways and their targeted inhibitors (in red) for the EC (Pathway Figure Optical Character Recognition, )
Study: PMC11201820
Link: https://pfocr.wikipathways.org/figures/PMC11201820__F1.html
